Gene set: GOBP_ASTRAL_MICROTUBULE_ORGANIZATION
Species: Mus musculus
Database: MSigDB 2026.2.Mm, GO biological process
Description: astral microtubule organization
Exact source: GO:0030953

Members (16):
Clasp1 Rab11a Tppp Limk2 Ezr Tacc2 Tacc3 Cpap Numa1 Dlg1 Cep120 Plk1 Misp Kpnb1 Pde4dip Tacc1
